defense response to Gram-negative bacterium
Homo sapiens, miEAA, miRPathDB GO Biological process mature

microRNAs (2):
hsa-miR-138-5p hsa-miR-451a
